Drug targets in DrugBank (Homo sapiens), target genes, then the drug

OPRD1, OPRM1, OPRK1: Etonitazene
OPRD1, OPRM1, OPRL1, POMC, OPRK1, TRIM13: Etorphine
OPRD1, OPRM1, OPRK1, ABCB1: Fentanyl
OPRD1, OPRM1, SIGMAR1: Hydrocodone
OPRD1, OPRM1, OPRK1: Hydromorphone
OPRD1, GRIN1, OPRM1, OPRK1: Ketobemidone
OPRD1, OPRM1, OPRK1: Levorphanol
OPRD1, OPRM1, OPRK1: Lofentanil
OPRD1, KCNH2, OPRM1, CALM1, POMC, OPRK1, CACNA1A: Loperamide
OPRD1, OPRM1, OPRK1: Loxicodegol
OPRD1, OPRM1: Metenkefalin
OPRD1, GRIN1, OPRM1, CHRNA7, CHRNA3, CHRNB2, CHRNA4, HTR3A: Methadone
OPRD1, OPRM1, LY96, OPRK1: Morphine
OPRD1, OPRM1, OPRK1: Morphine glucuronide
OPRD1, OPRM1, OPRK1: Nalbuphine
OPRD1, OPRM1, OPRK1: Naldemedine
OPRD1, OPRM1, OPRK1: Nalmefene
OPRD1, TLR4, OPRM1, CES1, OPRK1, ESR1, CREB1: Naloxone
OPRD1, OPRM1, SIGMAR1, OPRK1: Naltrexone
OPRD1, OPRM1, OPRK1: Opium
OPRD1, OPRM1, OPRK1: Oxycodone
OPRD1, OPRM1: Oxymorphone
OPRD1, OPRM1, OPRK1: Pholcodine
OPRD1, OPRM1, OPRK1: Remifentanil
OPRD1, OPRM1, OPRK1: Salvinorin A
OPRD1, OPRM1, OPRK1: Samidorphan
OPRD1, OPRM1, SSTR1, SSTR2, SSTR3, SSTR4, SSTR5: Somatostatin
OPRD1, OPRM1, OPRK1: Sufentanil
OPRK1: ADL 10-0101
OPRK1: Asimadoline
OPRK1: Aticaprant
OPRK1: BTRX-335140
OPRK1: CR665
OPRK1: Chloroxine
OPRK1: Clioquinol
OPRK1: Difelikefalin
OPRK1: Enadoline
OPRK1: Nalorphine
OPRK1: Spiradoline
OPRL1: BTRX-246040
